17935676-Table5
Homo sapiens, Harmonizome dataset GeneSigDB Published Gene Signatures

Study: PMID:17935676
Link: http://genesigdb.org/genesigdb/signaturedetail.jsp?signatureId=17935676-Table5
Set type: PubMedID
Association: gene-PubMedID associations by PubMedID of publication reporting gene signature
Measurement: association by data aggregation

Genes (36):
SERPINA3, CAV1, NUPR1, ZNF358, CBS, HLA-E, KRAS, TUSC2, MLH1, IRS1, GABRE, ALDOA, TUBA1B, MT3, PQBP1, B4GALT1, BST1, POLR3K, MRPL4, CDK7, E2F3, TWF2, UQCRH, PDE9A, HDAC1,
NARF, CTNND1, SERTAD3, NDUFB7, TAP1, CD1D, NACA, PHB2, PFKP, RPL3, MMP19
